Organism: Canis lupus familiaris
Source: Gene Ontology annotations
Aspect: biological process
Evidence codes: IBA biological aspect of ancestor; IEA electronic annotation

Genes annotated directly (3):
- EFNA2 (ephrin A2): involved in, IEA; IBA
- EFNA3 (ephrin A3): involved in, IEA; IBA
- EFNA4 (ephrin A4): involved in, IEA; IBA

Genes annotated directly: involved in, IBA; IEA (16):
ANKS1A NCK1 EPHA10 EPHB6 EPHA7 EPHB3 EPHB2 NCK2 ANKS1B EPHA8 EPHA4 EPHB4 EFNB3 CHN1 EFNB1 EPHA5

Genes annotated directly: involved in, IEA (16):
ABL1, EPHA1, EFNA5, EPHA3, CDK5R1, A0A8I3PVL9, A0A8I3S159, A0A8I3MWM5, EFNA1, EPHA2, EPHB1, NGEF, EFNB2, RASA1, A0A8I3S197, A0A8I3Q597

GO term: ephrin receptor signaling pathway
The series of molecular signals initiated by ephrin binding to its receptor, and ending with the regulation of a downstream cellular process, e.g. transcription.
Identifier: GO:0048013
Synonyms: Eph receptor signaling pathway; Eph receptor signalling pathway
Parent terms: is a cell surface receptor protein tyrosine kinase signaling pathway
